PMC4636767 F5
Homo sapiens, Enrichr library PFOCR Pathways 2023

Study: PMC4636767
Set type: genes read from a pathway figure of a published paper
Resource: https://pfocr.wikipathways.org/

Genes (10):
- CCL12
- CCL2 (C-C motif chemokine ligand 2)
- CCL3 (C-C motif chemokine ligand 3)
- CCL5 (C-C motif chemokine ligand 5)
- CXCL10 (C-X-C motif chemokine ligand 10)
- IL16 (interleukin 16)
- IL2RA (interleukin 2 receptor subunit alpha)
- IL6 (interleukin 6)
- MIF (macrophage migration inhibitory factor)
- TNF (tumor necrosis factor)
